Organism: Candida dubliniensis CD36
Source: Gene Ontology annotations
Aspect: biological process
Evidence codes: IEA electronic annotation

Genes annotated directly: acts upstream of or within, IEA (5):
CKA1, KIP2, MYO2, RHO3, RVS167

Further genes annotated to more specific terms (15):
HOF1, CD36_32810, CD36_87640, CDC24, CD36_34770, KAR3, CD36_73140, RHO2, SLA2, KIN2, ARC18, BEM1, CDC42, RAS1, TPD3

GO term: establishment or maintenance of cell polarity
Any cellular process that results in the specification, formation or maintenance of anisotropic intracellular organization or cell growth patterns.
Identifier: GO:0007163
Parent terms: is a cellular process
Child terms with annotated genes: establishment of cell polarity (4); establishment or maintenance of cytoskeleton polarity (7); establishment or maintenance of bipolar cell polarity (1); establishment or maintenance of cell polarity regulating cell shape (6)
